# Abnormal epiglottis morphology

Organism: Homo sapiens
Source: Human Phenotype Ontology gene annotations

An abnormality of the epiglottis.

Genes with this phenotype in their diseases (4):
- KRT5 (keratin 5): Autosomal dominant generalized epidermolysis bullosa simplex, severe form (ORPHA:79396, occasional)
- KRT14 (keratin 14): Autosomal dominant generalized epidermolysis bullosa simplex, severe form (ORPHA:79396, occasional)
- SERPING1 (serpin family G member 1): Hereditary angioedema type 1 (ORPHA:100050, occasional)
- ASAH1 (N-acylsphingosine amidohydrolase 1): Farber disease (ORPHA:333, occasional)

Further genes annotated to more specific terms (20):
C2CD3, CILK1, DYNC2H1, DYNC2I1, DYNC2I2, DYNC2LI1, EIF4A3, FGF10, FGFR2, FGFR3, FOXE1, FREM2, GLI3, IFT80, NEK1, PRRX1, SETBP1, SF3B4, TBC1D32, WDR35

Identifier: HP:0005483
Synonyms: Abnormality of the epiglottis
Parent terms: is a Abnormal larynx morphology
Child terms with annotated genes: Bifid epiglottis (7); Aplasia/Hypoplasia of the Epiglottis (14)
